# peroxisome membrane biogenesis

Organism: Gallus gallus
Source: Gene Ontology annotations
Aspect: biological process
Evidence codes: IEA electronic annotation

The process in which a peroxisome membrane is synthesized, aggregates, and bonds together.

Genes annotated directly (1):
- PEX16 (peroxisomal biogenesis factor 16): involved in, IEA

Identifier: GO:0016557
Parent terms: is a membrane biogenesis; part of peroxisome organization
